Cell type: Synaptic cells, Brain
Species: Homo sapiens
Database: singleCellBase
Subtypes: Pre-synaptic cells
Papers: Neuronal impact of patient-specific aberrant NRXN1alpha splicing | Electrophysiological Maturation of Cerebral Organoids Correlates with Dynamic Morphological and Cellular Development
Tissue: Brain

Markers, PMID 31784728 (3):
DLG4 SYN1 SHANK3

Markers, PMID 32976764 (4):
SYP GAP43 SYT4 SLC17A7
